Organism: Homo sapiens
Source: Probes & Drugs

Targets (5):
- NOS1 (nitric oxide synthase 1): biochemical pActivity 5.95
- NOS3 (nitric oxide synthase 3): cofactor
- PAH (phenylalanine hydroxylase): cofactor, activator; biochemical pActivity 5.4; drug target
- TH (tyrosine hydroxylase): cofactor
- TPH1 (tryptophan hydroxylase 1): cofactor

Compound: sapropterin
